3-demethoxyubiquinone 3-hydroxylase (NADH) activity
Xenopus tropicalis, Gene Ontology annotations

Catalysis of the reaction: a 5-methoxy-2-methyl-3-(all-trans-polyprenyl)benzoquinone + NADH + O2 = a 3-demethylubiquinone + NAD+ + H2O.

Identifier: GO:0160224
Synonyms: 5-methoxy-2-methyl-3-(all-trans-polyprenyl)benzoquinone,NADH:oxygen oxidoreductase (5-hydroxylating) activity
Parent terms: is a oxidoreductase activity, acting on paired donors, with incorporation or reduction of molecular oxygen, NAD(P)H as one donor, and incorporation of one atom of oxygen
Aspect: molecular function
Evidence codes: IBA biological aspect of ancestor

Genes annotated directly (1):
- coq7 (coenzyme Q7 homolog, ubiquinone): enables, IBA
